# calcium ion transport

Organism: Mus musculus
Source: miEAA, miRPathDB GO Biological process mature

microRNAs (2):
- mmu-miR-151-5p
- mmu-miR-1912-3p
